Organism: Homo sapiens
Source: ChEA3 tissue library, hematopoietic
Content: genes co-expressed with the factor in samples of this tissue

Co-expressed genes (300):
CERS2, RP11-464D20.2, SLC10A3, NEURL4, RP11-477E3.2, RPL39P33, ANAPC2, INPPL1, PBX2, DDX39B, HNRNPUL1, SNTA1, PRRC2A, ZDHHC8, PRR12, APH1A, BAG6, DCAF15, U2AF2, PPP6R1, TELO2, ZNF316, ARHGEF1, PARP10, TMEM259,
TSC22D4, SUN2, PPP1R9B, SRRM2, SNRNP70, AKT1, NDOR1, ARHGEF2, CLPTM1, AL356053.1, ATXN2L, CLCN7, LMF2, TEPSIN, XBP1P1, ACTN4, HDAC10, EIF4H, DGKZ, INO80E, ZMIZ2, PPP1R12C, GRK2, PIEZO1, CLASRP,
LENG8, SH3BP5L, MTA1, WDTC1, ESYT1, RP4-816N1.8, NELFB, NOP9, MARK2, GANAB, CNOT3, KCNAB2, FBXL19, ARHGAP4, ABHD17A, CIC, SCAF1, CHPF2, NOP53, KIFC2, ATXN7L3, CICP14, PKN1, TRAF7, SBF1,
RALY, RASAL3, ARHGAP45, MRM1, ACADVL, ATP13A1, EEF2, HNRNPL, TBC1D9B, SUPT5H, ZNF598, KLF16, NUCB1, SLC9A7, SCRIB, FAM234B, KDM5C, MAZ, SF3A2, PNPLA2, TMEM164, SDF4, FLII, CALM3, CAPN15,
HNRNPUL2-BSCL2, ARAP1, RPS6KA4, MAPK8IP3, RP11-958N24.1, CSK, MBD6, LRCH4, SENP3, ARHGDIA, PSMD4P1, RPL22, SLC38A10, CAPN1, ZNF865, INTS1, CHTF8, TNNC1, USP19, NUMA1, RASGRP2, ATN1, DPP7, TLE5, ZNF768,
ACIN1, ISY1-RAB43, GNB1, HNRNPUL2, LSM14B, MYH9, BRD2, PFKL, KMT2D, HSF1, OS9, PTBP1, WASH5P, GNAI2, RAB5C, ARFGAP1, FLNA, SH2B1, XKR6, STAT6, ERF, TPT1, RP11-1212A22.1, PLXNB2, DNM2,
UBTF, MAF1, ESRRA, SKI, GNB2, GMIP, TAP2, GSK3A, CLSTN1, CPSF1, CCAR2, REXO1, GTF2H4, RHOT2, CSNK1G2, RPL7A, USP20, USF2, DDX17, UBALD1, GRAMD4, PNPLA6, USP5, HNRNPK, GAPDHP28,
YKT6, ZBTB12, ABHD16B, PCNX3, CTC-281F24.5, NCOR2, PKD1P1, ZBTB7B, LTB4R2, SEPTIN9, EHBP1L1, BTBD2, SRRT, SLC52A2, PLXND1, TMEM102, NBEAL2, SH3BP1, RAPGEF1, KHSRP, SCYL1, SEC61A1, HDGF, CORO1B, RPL6,
SBNO2, TLN1, TOMM40L, LASP1, ARHGAP33, RPS2, NACC1, NUP210, LAMP1, TYK2, CHD3, SF1, CORO1A, FURIN, RPL26, RAB40C, DGCR2, FBRS, ACAP3, RAB35, RPL10A, MGAT4B, CTDSP2, RPL28, SART1,
RASA3, JPH4, PTK2B, SLC4A2, PCBP1, CUL7, ACTR1B, PPP6R2, DNAJC5, MBOAT7, UBA1, SKIC2, CCDC106, SYNGAP1, CPSF7, EIF4A1, IMPDH1, STAC3, OSBPL5, MSN, CAPNS1, SLC75A1, FZR1, STRN4, MAN2B1,
GRK6, DLG4, RP3-431A14.4, SIPA1, POLR2A, ILF3, DAZAP1, TMEM129, RPS9, WAS, RP11-76E16.2, PTPN23, POM121, RP11-5A19.5, UNC13D, PLCB2, HLA-B, RPS24, CENPB, PGAP6, WDR81, SPI1, MTA2, ZYX, ADCK2,
CARD9, RAB11B, GRINA, EFHD2, ZC3H3, KLHL17, ARRDC1, SRCAP, GTPBP6, SGSM3, MLLT6, ZNF646, PREX1, ANKDD1B, SSH3, TAOK2, LIMD2, AP3D1, PPAN-P2RY11, TRIM28, GIT1, TACC3, ZNF777, RPS2P5, CTSZ

Transcription factor: RXRB (retinoid X receptor beta)
